preaxial polydactyly I
Caenorhabditis elegans, Alliance of Genome Resources disease annotations

A polydactyly characterized by the duplication of one or more skeletal components of a biphalangeal thumb and/or hallux that has material basis in homozygous mutation in the GLI1 gene (165220) on chromosome 12q13.

Identifier: DOID:0060987
Synonyms: PPD1; preaxial polydactyly type 1; Thumb polydactyly
Parent terms: is a autosomal recessive disease; is a Preaxial Polydactyly
Evidence codes: IEA electronic annotation

Associated genes (1):
- tra-1 (Sex-determining transformer protein 1): implicated via orthology, IEA based on GLI1 (Hsa)
